GO term: peptidase activator activity involved in apoptotic process
Species: Sus scrofa
Database: Gene Ontology annotations
Description: Binds to and increases the activity of a peptidase that is involved in the apoptotic process.
Identifier: GO:0016505
Parent terms: is a peptidase activator activity
Child terms with annotated genes: cysteine-type endopeptidase activator activity involved in apoptotic process (2)
Aspect: molecular function
Evidence codes: IEA electronic annotation

Genes annotated directly (2):
- CTSH (cathepsin H): enables, IEA
- CTSC (cathepsin C): enables, IEA

Further genes annotated to more specific terms (1):
NKX3-1
